Organism: Homo sapiens
Source: ChEA3 tissue library, cervix
Content: genes co-expressed with the factor in samples of this tissue

Co-expressed genes (300):
RP1-13D10.2, FOXD4L1, RBP4, RP1-13D10.3, AHRR, ACTA1, CALCR, FOXD4L3, DACT2, PHETA2, GAPDHP74, RP11-183G22.1, HSPB8, MRPL40P1, GLRXP3, CTD-2228K2.1, FAM50B, KCNE5, GAPDHP40, MORF4L1, BCRP3, RP11-173A6.2, FGG, LDOC1, PEBP1,
CTD-2054N24.1, PQBP1, RPL7AP4, KRT8P31, CATSPER3, EID1, TMED1, OR11H7, AIMP2, ARMCX6, NSMCE3, CYP2C18, SP5, BASP1, HSPB1P1, AP000350.10, PPIAP33, MAOB, SSNA1, MESD, RP5-860F19.8, RP11-468N14.11, GLCCI1, HTATSF1, RPSAP45,
EEF1GP1, ATP5F1AP2, UQCRFS1P1, RP11-104G3.7, LDHAP7, ITPA, AC104534.3, KRT18P11, RPSAP63, ABCA10, INO80B-WBP1, RPS26P6, AC007325.4, AC097713.5, LBP, KRT18P64, MPZ, EEF1A1P14, KRT8P36, AP000354.2, GOLPH3, MORF4L2, NCOA5, MEN1, KRT18P65,
MYO5BP2, RPL4P1, GPX1P1, ABHD4, KRT8P45, MRFAP1, KRT18P10, RP11-372E1.1, IMP4, IKBKGP1, SCCPDH, EMC7, RPL7AP8, FGA, PPIAP31, FGL1, APEX1, FGB, AC005017.2, PGRMC2, LDHAP3, HNRNPA1P44, EIF5B, TPM2, DDT,
RPSAP75, KRT18P28, SAFB, DAP, SART1, CT45A1, MTND6P22, UBE2SP1, OAZ1, KRT18P23, ATF4P4, PRG4, RP4-595K12.1, YWHABP2, RPP25, SMARCB1, MYDGF, ENTREP1, SCX, TMEM109, RP5-1106E3.1, PSMC3, KRI1, HNRNPA1P20, RRS1,
TSR2, RPL13AP23, BAG2, KIAA2013, TUBB8P6, KRT18P45, PAGR1, GRAMD4, RPL8, ASB5, EEF1A1P32, ASCC2, TBC1D3C, HNRNPUL2-BSCL2, SLC1A1, INHA, RP11-228M15.1, RPL36A, MZT2B, ZNF428, STIP1, AC079250.1, RP11-393N4.2, AIFM2, TUBBP2,
GBA1, KRT8P48, GMDS, HNRNPF, FKBP2, NONO, CDK2AP1, URM1, RP11-42D20.1, CCT5P2, RPSAP47, UBTF, HNRNPA1P55, NDUFS6, ARMC6, CSTF2, MRPS26, HIRA, RPL37P2, SURF2, CCDC177, RBM42, CTD-2325A15.3, ATF4P1, ATF4P2,
AC002398.9, USF2, PRAF2, RP11-815N9.2, RPL5P3, MINPP1, VAX2, REXO4, PRPF19, HSP90AA6P, METTL13, KRT8P13, RP11-2C24.9, RP11-219G10.1, SCAND1, RPSAP49, ZNF703, ECHS1, EEF1A1P33, UPF3B, ASS1P10, SAC3D1, PAIP1, MTFP1, KRT18P41,
MAF1, WDR6, ALG1, EEF1A1P22, EIF3CL, VEGFB, KRT8P14, ZWINT, HNRNPA1P23, HNRNPA1P27, RPS26P55, ZNF503, TSPAN3, MEIS3P1, PSMD3, STS, BANF1, SMIM10, PTGS1, RP11-12M9.3, CTD-2315A10.1, KRT18P40, NGRN, KRT8P22, PRAME,
HNRNPLP2, RP11-234B24.6, SLC25A5P1, FOXD4L6, KRT18P8, GPX1P2, NPM1P8, RP11-158N24.1, TMED3, HNRNPH2, FAM194C, NUDC, GALNT1, HNRNPA1P58, AC026271.5, KCNH4, C20orf141, NPM1P32, ZNF212, RPL7AP71, TAFA1, FO538757.1, PRMT6, ENDOG, RP11-133N21.7,
PTDSS2, RPL29, RP11-545M17.3, RPSAP11, PPIC, MGST1, RP11-728C8.1, NPIPA7, RP11-187C18.3, FTH1P23, SPR, MEIS3P2, ZDHHC7, SIX2, RPSAP61, FERMT2, EIF3J, CLASRP, CCDC102A, FAM168B, SHISA4, RP11-84O12.2, TAB1, TRIM28, TFE3,
EDF1, ASS1P6, FTH1P8, RP11-778J16.2, RP11-494M8.1, PGRMC1, ARF5, SPINDOC, HNRNPA1P38, PPP1R8, RP1-15D7.1, SDF4, HNRNPA1P60, CNPY3, GAPDHP66, RPSAP53, DRC1, SDR39U1, TBC1D3D, UBE2FP1, NPM1P6, PPIAP14, NFKBIL1, GAL, KRT8P49

Transcription factor: FOXD4 (forkhead box D4)
